protein-malonyllysine demalonylase activity
Sus scrofa, Gene Ontology annotations

Catalysis of the reaction: N(6)-malonyl-L-lysyl-[protein] + NAD+ + H2O = 2''-O-malonyl-ADP-D-ribose + nicotinamide + L-lysyl-[protein].

Identifier: GO:0036054
Synonyms: peptidyl-malonyllysine demalonylase activity; protein lysine demalonylation activity; protein malonyl lysine demalonylation activity
Parent terms: is a hydrolase activity, acting on carbon-nitrogen (but not peptide) bonds, in linear amides; is a catalytic activity, acting on a protein
Aspect: molecular function
Evidence codes: IBA biological aspect of ancestor; IEA electronic annotation

Genes annotated directly (1):
- SIRT5 (sirtuin 5): enables, IEA; IBA
